GO term: 4-chlorobiphenyl metabolic process
Species: Mus musculus
Database: Gene Ontology annotations
Description: The chemical reactions and pathways involving 4-chlorobiphenyl, a member of the polychlorinated biphenyl (PCB) group of compounds, a very stable group of synthetic organic compounds composed of a biphenyl nucleus with 1-10 chlorine substituents. 4-chlorobiphenyl has been used as a model substrate to investigate PCB degradation.
Identifier: GO:0018880
Synonyms: 4-chlorobiphenyl metabolism
Parent terms: is a halogenated hydrocarbon metabolic process; is a benzene-containing compound metabolic process
Aspect: biological process
Evidence codes: ISO sequence orthology

Genes annotated directly (2):
- Ugt1a6a (UDP glucuronosyltransferase 1 family, polypeptide A6A): involved in, ISO
- Ugt1a6b (UDP glucuronosyltransferase 1 family, polypeptide A6B): involved in, ISO
